Gene list: Testosterone glucuronide
Species: Homo sapiens
Database: Harmonizome dataset HMDB Metabolites of Enzymes
Link: http://www.hmdb.ca/metabolites/HMDB03193
Set type: metabolite
Association: protein-metabolite associations by manual literature curation
Measurement: association by literature curation

Genes (19):
UGT2B15 UGT2B28 UGT1A9 UGT2A3 UGT1A4 UGT1A5 UGT2B7 UGT1A8 UGT1A3 UGT2B11 UGT2B10 GUSB UGT2A1 UGT1A1 UGT1A10 UGT2B17 UGT2B4 UGT1A7 UGT1A6
